Organism: Homo sapiens
Source: DisGeNET, all sources
Class: Disease or Syndrome

Score 0.3 or more (2):
- FAM111A (FAM111 trypsin like peptidase A)
- TBCE (tubulin folding cofactor E)

Score below 0.1, mostly text-mined (4):
- DGCR (DiGeorge syndrome chromosome region)
- HPT (hypoparathyroidism)
- TBX1 (T-box transcription factor 1)
- SYVN1 (synoviolin 1)

Disease: Kenny-Caffey syndrome
UMLS: C0265291
